GO term: peroxisomal membrane
Species: Saccharomyces cerevisiae S288C
Database: Gene Ontology annotations
Description: The lipid bilayer surrounding a peroxisome.
Identifier: GO:0005778
Synonyms: peroxisome membrane
Parent terms: is a microbody membrane; part of peroxisome
Child terms with annotated genes: extrinsic component of intraperoxisomal membrane (1)
Aspect: cellular component
Evidence codes: EXP inferred from experiment; IBA biological aspect of ancestor; IDA direct assay; IEA electronic annotation; IMP mutant phenotype; IPI physical interaction; ISS sequence or structural similarity; NAS non-traceable author statement; TAS traceable author statement

Genes annotated directly (39):
- PEX6 (AAA family ATPase peroxin 6): is active in, IBA | located in, EXP PMID:12808025; EXP PMID:14562095; NAS PMID:16911527; IEA
- DMO2 (Dmo2p): located in, EXP PMID:39932033; IEA
- PXA2 (ATP-binding cassette long-chain fatty acid transporter PXA2): is active in, IDA PMID:35127709; IBA | located in, NAS PMID:22493507; IDA PMID:9395310; IEA
- PEX3 (Pex3p): is active in, IBA | located in, IDA PMID:1894692; IEA
- PEX9 (Pex9p): is active in, IBA | located in, EXP PMID:27663510; IDA PMID:27678487; IEA
- PEX18 (Pex18p): located in, IDA PMID:9864360; IEA
- PEX15 (Pex15p): located in, NAS PMID:16911527; EXP PMID:24821790; IDA PMID:9405362; TAS; 1 more
- PEX5 (Pex5p): is active in, IBA | located in, IDA PMID:16849337; IPI with PEX13 PMID:8858166; TAS
- PEX34 (Pex34p): located in, IDA PMID:21441307; IEA
- PEX2 (ubiquitin-protein ligase peroxin 2): is active in, IDA PMID:35768507 | located in, IDA PMID:12876220; IEA
- PEX32 (Pex32p): is active in, IBA | located in, IDA PMID:14617799; IEA
- PEX27 (Pex27p): located in, IDA PMID:14517321; IEA
- PEX31 (peroxisome biogenesis protein): is active in, IBA | located in, IDA PMID:14617799; IEA
- PET9 (ADP/ATP carrier protein PET9): located in, EXP PMID:35127709; IEA
- PEX7 (Pex7p): located in, IDA PMID:9864360
- ANT1 (Ant1p): is active in, IBA | located in, EXP PMID:11390660; IDA PMID:11566870; IEA
- CVM1 (Cvm1p): is active in, IDA PMID:35766971
- PEX25 (Pex25p): located in, IDA PMID:12135984; IEA
- PEX1 (AAA family ATPase peroxin 1): is active in, IBA | located in, IDA PMID:16911527; NAS PMID:16911527; IEA
- PEX13 (peroxin PEX13): is active in, IDA PMID:9094717; IBA | located in, IDA PMID:12667447; IDA PMID:8858166; IDA PMID:8858167; TAS; 1 more
- PCS60 (Pcs60p): located in, IDA PMID:8841414; IEA
- PEX14 (Pex14p): is active in, IBA | located in, IDA PMID:12667447; IDA PMID:9094717; IDA PMID:9312008; TAS; 1 more
- HMG2 (hydroxymethylglutaryl-CoA reductase (NADPH) HMG2): is active in, IBA
- MSP1 (protein-degrading AAA family ATPase MSP1): located in, IDA PMID:24821790; IDA PMID:24843043; EXP PMID:28906250; IEA
- PEX11 (Pex11p): is active in, IBA | located in, IDA PMID:7721939; IDA PMID:7860627; IEA; ISS
- PEX19 (Pex19p): is active in, IBA | located in, EXP PMID:16009135; IDA PMID:9418908; IEA
- FIS1 (Fis1p): is active in, IBA
- PXA1 (ATP-binding cassette long-chain fatty acid transporter PXA1): is active in, IDA PMID:35127709; IBA | located in, NAS PMID:22493507; IDA PMID:8670886; IEA
- FAA2 (medium-chain fatty acid-CoA ligase FAA2): located in, EXP PMID:8670886; IEA
- FAT1 (long-chain fatty acid transporter FAT1): located in, EXP PMID:22493507; IEA
- PEX10 (ubiquitin-protein ligase peroxin 10): is active in, IDA PMID:35768507; IBA | located in, IDA PMID:12876220; IDA PMID:27678487; IEA
- PEX28 (Pex28p): is active in, IBA | located in, IDA PMID:12707309; IEA
- PEX12 (ubiquitin-protein ligase peroxin 12): is active in, IDA PMID:35768507; IBA | located in, IDA PMID:11370741; IEA
- PEX17 (Pex17p): is active in, IDA PMID:9094717 | located in, IDA PMID:12667447; IDA PMID:9425153; IMP PMID:9425153; TAS; 1 more
- HMG1 (hydroxymethylglutaryl-CoA reductase (NADPH) HMG1): is active in, IBA
- PEX30 (peroxisome biogenesis protein): is active in, IBA | located in, IDA PMID:14617799; IEA
- PEX35 (Pex35p): is active in, IDA PMID:28049721
- INP2 (Inp2p): located in, IDA PMID:16678774; IEA
- PEX29 (Pex29p): is active in, IBA | located in, IDA PMID:12707309; IEA

Genes annotated directly: located in, IEA (5):
INP1, PEX4, RHO1, YIP3, PEX22

Complexes and other annotated entities (4):
- Peroxisomal ABC transporter complex PXA1-PXA2: located in, NAS PMID:22493507
- Peroxisomal receptor export module complex: located in, NAS PMID:16911527
- Peroxisomal PEX7-PEX18 receptor complex: located in, IDA PMID:9864360
- Peroxisomal PEX13-PEX14-PEX17 docking complex: located in, IDA PMID:12667447
